Transcription factor: Ebf1 (early B cell factor 1) (part 3 of 4)
Species: Mus musculus
Database: UniBind robust binding sites
Method: ChIP-seq peaks with a well-placed motif match, within 1000 bases of a transcription start site; from most of the collection's experiments

Genes with a site, most supported first, continued:
Sppl3, Fbxo21, ENSMUSG00000088085, Atxn2, Arpc3, Gm43413, Setd1b, Cfap251, Tmem132b, Galnt17, Auts2, Gm42996, Wbscr25, Fzd9, Zp3, Gm3054, ENSMUSG00000106466, Trappc14, 6330418K02Rik, Fam20c, 6330403L08Rik, Prkar1b, Dnaaf5, ENSMUSG00000086873, Aimp2,
ENSMUSG00000079109, Gm42791, 5930430L01Rik, Dlx6, Sdhaf3, Gm26774, A430035B10Rik, Ing3, Mir182, Mir96, Mir183, Plxna4, Akr1b1, Krabd3, Gm16630, ENSMUSG00000108117, Hoxa3, Gm28308, Plekha8, Pde1c, ENSMUSG00000076530, Igkv4-80, Igkv4-78, Igkv4-63, Igkv4-58,
Igkv4-55, Igkv4-54, Krcc1, Mir8112, Dnah6, C87436, Snrnp27, Gmcl1, Gm44036, Antxr1, Hmces, Gm26636, ENSMUSG00000068689, Gm44207, Hdac11, Slc6a6, Kbtbd8, ENSMUSG00000085413, Frmd4b, Chl1, Edem1, Lmcd1, Setd5, Gt(ROSA)26Sor, Ift122,
Gm43863, Adipor2, Hdhd5, Mir141, Gm29008, Gm15884, Gpr162, Tspan9, Lrp6, Lockd, Atf7ip, Med21, Tmtc1, Shisa7, U2af2, Gm45133, Npas1, Gm44589, Ptgir, Sympk, Dmwd, Zfp114, Zfp94, Kcnn4, Cadm4,
Cic, Snrpa, Actmap, Zfp60, ENSMUSG00000108925, Sirt2, Nfkbib, Zfp260, Zfp382, Tbcb, Polr2i, Aplp1, Kmt2b, Mir3569, Uba2, Gm45094, Gm35611, Pdcd5, Ccne1, Gm33989, Kcnc3, ENSMUSG00000109491, Fuz, Gfy, Trpm4,
Sphk2, Rpl18, Nomo1, Htatip2, Svip, Pcsk6, Gm20684, Gm23233, Arrdc4, AU020206, Mrps11, Mrpl46, ENSMUSG00000108757, Unc45a, Cpeb1, Btbd1, Myo7a, ENSMUSG00000109171, Fchsd2, Clpb, Or51e2, Or51f23b, Cnga4, Ipo7, Mical2,
Far1, Sox6, Xylt1, Lyrm1, Dcun1d3, Vwa3a, Gm44661, Hs3st2, Sgf29, 2510046G10Rik, Aldoa, Tmem219, Zfp747, Fbxl19, Rusf1, 2310057M21Rik, Ebf3, Sirt3, Psmd13, Eps8l2, Slc25a22, Pidd1, Osbpl5, Ppfia1, Lig4,
Ing1, Tex29, Gm15875, Mir9768, Nkx6-3, Rnf170, Hook3, Leprotl1, Prag1, Zfp781a, Gmip, Gatad2a, Pde4c, Rab3a, Arrdc2, Ankle1, Mir6769b, B3gnt3, Klf2, Calr3, 1700030K09Rik, Nwd1, Hmgxb4, Tom1, Gm45822,
Arhgap10, ENSMUSG00000097882, Pkn1, Cacna1a, Calr, ENSMUSG00000087685, Tnpo2, Tent4b, Chd9, Gm45640, Gm30606, Mt2, Gm45774, Mt1, Ca7, E2f4, Agrp, Atxn1l, Gm45888, Mtss2, Gabarapl2, Mon1b, Dnaaf1, Hsdl1, Cbfa2t3,
ENSMUSG00000110523, Spire2, Disc1, 4930567H12Rik, Map10, Yap1, Gm45494, Arhgap42, Gm48717, Atp5mg, ENSMUSG00000111082, Pcsk7, Rnf214, Drd2, 2310030G06Rik, Cul5, Elmod1, Dmxl2, Cplx3, Gm17231, Hcn4, Gm33180, Tle3, ENSMUSG00000074256, Map2k1,
Spg21, Gm17749, Zfp609, Rab8b, Rora, Rnf111, Nedd4, Ccpg1, Pierce2, Myo5a, Scg3, Ooep, Phip, Hmgn3, Gm29054, Gm22138, Syncrip, Chst2, Gm37805, Pls1, Rnf7, Amotl2, Cdv3, Gm47328, Tlr9,
Abhd14b, Abhd14a, Sema3b, Qrich1, Slc26a6, Nme6, ENSMUSG00000070282, Smarcc1, Stt3b, Gadl1, Rbms3, ENSMUSG00000097240, Zbtb47, ENSMUSG00000097820, Steep1, Ube2a, Tmem255a, Magt1, Rnf128, Apex2, Phf8, Ofd1, Trappc2, Egfl6, Xkr4,
Kcnb2, Lmbrd1, Rab23, Actr1b, Cnot11, Tmem182, Poglut2, Bivm, Gls, Nab1, Nemp2, Gm37242, Pgap1, Hspd1, Hspe1, Kctd18, ENSMUSG00000099719, Stradb, Trak2, ENSMUSG00000101188, ENSMUSG00000089546, Fzd5, Idh1, Rpe, Marchf4,
Tmbim1, Gm37733, Zfp142, Bcs1l, Gm16582, Tuba4a, Dnpep, Acsl3, Utp14b, Serpine2, Gm29125, Itm2c, Nucleolin, ENSMUSG00000073627, Gm37447, Ugt1a8, Klhl30, Cops9, ENSMUSG00000100781, 9430060I03Rik, ENSMUSG00000100021, Kif1a, Bok, Bcl2, Kdsr,
Vps4b, Gm18552, C1ql2, Mapkapk2, Ren1, Lax1, Gm37368, ENSMUSG00000103166, Gm28441, Btg2, Mybph, Tmem183a, ENSMUSG00000096712, Gm46246, Dhx9, Ier5, Tor1aip1, ENSMUSG00000049881, Rasal2, Serpinc1, Prrc2c, Mettl18, Firrm, Atp1b1, Gm37184,
Gm20743, Pou2f1, Tada1, Adamts4, Gm37787, Pex19, Casq1, Or10j2, Cadm3, Gm26801, Hnrnpu, Cdc42bpa, Mir6904, ENSMUSG00000054135, Gm37258, Degs1, Capn8, Susd4, Eprs1, ENSMUSG00000097261, Rrp15, ENSMUSG00000097784, Smyd2, Traf5, Gm26879,
Rcor3, A330023F24Rik, Gm37027, ENSMUSG00000099208, Rmnd1, Dcph1, Gm22739, Pcmt1, Gm48614, Adgb, Fbxo30, ENSMUSG00000097007, B230208H11Rik, Arfgef3, Gm32926, Hey2, Hs3st5, Gm18671, Wasf1, Cdc40, Zbtb24, Armc2, 1700016J18Rik, ENSMUSG00000111368, Mtres1,
Crybg1, ENSMUSG00000075162, Nus1, Msl3l2, Pla2g12b, Dnajb12, Gm17455, Gm48074, Gm28447, Supv3l1, 4930507D05Rik, Gm16143, 4930521O17Rik, ENSMUSG00000037747, Ipmk, Gstt3, Gm20441, Vpreb3, Zfp280b, Lss, Ftcd, Pfkl, Or7a35, Gm47343, Hcn2,
Fstl3, Ptbp1, E130317F20Rik, Prtn3, Abca7, Atp5f1d, Diras1, Gm16099, Matk, Fzr1, Smim24, Nfic, Gm47697, Chst11, Gm47170, Igf1, Nedd1, Gm17745, Hal, 5730420D15Rik, Ppfia2, Syt1, Cpm, Mdm2, Saxo6,
Dyrk2, Tbc1d30, Gns, Mirlet7i, ENSMUSG00000112237, ENSMUSG00000112208, Rpl41, Or6c208, Osbp2, Sec14l4, Tbc1d10a, Gm11032, Gas2l1, Znrf3, Ccdc117, Camk2b, Gm16140, Spred2, Sertad2, Peli1, ENSMUSG00000077621, Rps27a, Clhc1, Gm12092, Eml6,
Psme4, Asb3, Erlec1, Cpeb4, Gm12108, Il9r, Wwc1, Gm12127, Adam19, Mapk9, Gm26542, Mir7671, 2010001A14Rik, Or2ab1, Or2w3b, Pemt, Mir6921, Gid4, Atpaf2, Mief2, Mir5100, Tmem11, B9d1, ENSMUSG00000060808, Pigl,
Dnah9, Gm12296, Mfsd6l, Ndel1, Trp53, Sox15, Eif5a, Slc16a11, Pfn1, Rpain, Nup88, C1qbp, Ankfy1, Camkk1, 4732414G09Rik, Rap1gap2, Tsr1, Ovca2, Rtn4rl1, Inpp5k, Gosr1, Nufip2, Gm23219, Lyrm9, Lgals9,
Zfp207, ENSMUSG00000064856, Taf15, Synrg, Ggnbp2, Bcas3os2, Mir21a, Gm11510, C030037D09Rik, Dgke, Acsf2, Zfp652, Phospho1, ENSMUSG00000098425, Prr15l, Socs7, Gm11611, ENSMUSG00000093013, Med1, Grb7, Mlx, Becn1, Gm28156, Mir6929, Mpp3,
Sppl2c, LOC115487808, Marchf10, Smurf2, ENSMUSG00000099125, Cacng5, ENSMUSG00000083769, Rpl38, Fads6, Slc25a19, ENSMUSG00000087064, Unc13d, Ubald2, Ube2o, Rhbdf2, ENSMUSG00000086902, ENSMUSG00000093083, Socs3, Enpp7, Rnf213, Chmp6, Slc38a10, ENSMUSG00000085636, ENSMUSG00000043993, Mrpl12,
Sirt7, Mir6936, Aspscr1, Narf, Rab40b, Fn3k, Dtnb, Dnajc27, Ncoa1, Mfsd2b, Klhl29, Hs1bp3, Rhob, Gm4804, Gm29968, Rps7, Myt1l, C630031E19Rik, Gm47948, Efcab10, Atxn7l1os2, Polr1f, ENSMUSG00000113420, Strn3, Heatr5a,
ENSMUSG00000096349, Snx6, Psma6, Clec14a, ENSMUSG00000113674, Gm31447, Arf6, ENSMUSG00000052673, Gm3086, Pygl, F730035M05Rik, Pcnx4, Esr2, Mir5135, Plekhg3, Sptb, Fntb, Gm48196, Rdh12, Gm3695, Acot1, Bbof1, Ltbp2, Gm47901, Ift43,
Tc2n, Lyset, Moap1, Gm45777, Ppp4r4, Ak7, ENSMUSG00000097847, Slc25a29, Mir673, Mok, 4921507G05Rik, Traf3, ENSMUSG00000097381, Mark3, 2810029C07Rik, Tmem179, Akt1, ENSMUSG00000113830, Brf1, 9230104M06Rik, Ighj2, Ighj1, Ighd4-1, ENSMUSG00000102678, Zfp386,
Gdi2, ENSMUSG00000053499, Zmynd11, Elmo1, Zscan12, Nkapl, Zfp184, Gm11280, Vmn1r210, Ripor2, Dcdc2a, 2610307P16Rik, Fars2, Lyrm4, Ssr1, Bloc1s5, Gm47400, Mak, Nedd9, Gm47683, Mcur1, Gm47805, ENSMUSG00000089211, Id4, Ptpdc1,
Card19, Nxnl2, Shc3, Arl10, Rab24, Gkap1, ENSMUSG00000080666, Dapk1, Fancc, Prxl2c, Arb2a, ENSMUSG00000089827, Dhfr, Lhfpl2, S100z, Gm48133, Rps18-ps6, Gm34388, Arhgef28, Utp15, ENSMUSG00000114414, Mccc2, Pik3r1, Gm48457, Gm15326,
Ccno, Mcidas, Hcn1, Slc4a7, Nek10, Ube2e1, Zswim8, Camk2g, Gm30108, ENSMUSG00000114205, Kcnma1, 4930519K11Rik, Anxa11, Arf4, ENSMUSG00000090861, Il17rd, Gm49616, Cacna1d, Stimate, Nek4, Glt8d1, Spcs1, ENSMUSG00000115311, Galnt15, Bmpr1a,
Tspan14, Gm15765, Fermt2, ENSMUSG00000115100, Mir378c, Ktn1, Tmem260, Naa30, Traj4, Ppp1r3e, Pabpn1, Jph4, Carmil3, Rnf31, Psme2, Irf9, Sap18, Mir3077, Zdhhc20, Fgf9, Gm19716, ENSMUSG00000021983, 4930563I02Rik, Mtmr6, Dleu7,
Wdfy2, Mir8098, Gm48299, Fbxo16, Dpysl2, Gm5464, Ebf2, ENSMUSG00000093744, 4930438E09Rik, ENSMUSG00000114316, Zc3h13, Serp2, ENSMUSG00000092774, Ndfip2, Ubac2, ENSMUSG00000102112, Oxct1, ENSMUSG00000087221, Gm15632, C7, Ptger4, Rictor, Sub1, Gm32618, Mtdh,
Nipal2, Ubr5, Gm49313, Rims2, Zfpm2, Gm18092, Gm18787, Zhx2, Zhx1, Gm29394, Gm19782, Dennd3, Gpr20, Jrk, Them6, Gm34646, Ly6h, ENSMUSG00000089396, Puf60, Nrbp2, Grina, Cpsf1, Ift27, Gm49694, Gm36738,
Lgals2, Gm10865, Tomm22, Gm16575, Mief1, Atf4, Rps19bp1, Gm31462, Polr3h, Tcf20, Serhl, Ttll12, Siral2, Atxn10, Gm49470, Trabd, 1810021B22Rik, Tymp, Cimap1b, Rabl2, Wnt10b, Rhebl1, Gm49442, Tuba1b, Cox14,
ENSMUSG00000090500, Scn8a, Gm16031, Acvr1b, Atg101, Rarg, Atp5mc2, Calcoco1, Hoxc13, Pde1b, ENSMUSG00000115961, Zfp174, Zfp597, ENSMUSG00000005983, Ift38, ENSMUSG00000103481, ENSMUSG00000087168, Dexi, Prm3, Mrtfb, Gm25276, Mpv17l, Pdxdc1, Pkp2, Top3b,
Mir301b, Gm25777, Klhl6, Dgkg, A230028O05Rik, ENSMUSG00000087605, Acap2, Gm49705, Pigx, Cep19, Tnk2os, Snx4, Kalrn, Adcy5, Mix23, ENSMUSG00000089118, ENSMUSG00000084602, Cfap91, Pla1a, Timmdc1, Poglut1, Igsf11, 4932412D23Rik, Ccdc80, Gm49771,
Morc1, Arl13b, Rbm11, Gm49604, Rwdd2b, Cct8, B130034C11Rik, Sod1, Tmem50b, 1700029J03Rik, Gm49617, Brwd1, ENSMUSG00000117289, B3galt5, B230307C23Rik, ENSMUSG00000097874, Gm49798, Gm26622, Tulp4, Qki, ENSMUSG00000089907, Wtap, Zfp213, Mir5134, Pkd1,
Nherf2, Tmem204, Telo2, Prss34, Cacna1h, Antkmt, Capn15, 1700022N22Rik, ENSMUSG00000118107, ENSMUSG00000118147, Mir7216, Spdef, ENSMUSG00000085846, Fance, Fkbp5, ENSMUSG00000066170, ENSMUSG00000097714, Kctd20, ENSMUSG00000117080, Gm16195, Pi16, Gm36199, Gm26885, Rnf8, ENSMUSG00000098374,
ENSMUSG00000117376, Tff2, Rgl2, H2-Oa, Gm50336, Gm20493, ENSMUSG00000073420, Pbx2, Ager, Ppt2, Gm20460, Gm17705, ENSMUSG00000086867, Trim26, Trim15, Enpp5, Drc5, Polh, Xpo5, Polr1c, Yipf3, Zfp318, Gm47119, Ppp2r5d, Gm49947,
Trem1, Treml2, Kcnh8, Gm27217, Mpnd, Ubxn6, Rpl36, Fut4-ps1, Clpp, Trip10, Fer, A930002H24Rik, Pja2, Ddx11, Mtcl1, Gm49937, Tmem200c, Gm38593, ENSMUSG00000073374, Smchd1, Spdyaos, Clip4, Galnt14, Dpy30, Birc6,
Strn, Gm49984, Gm49981, Ppm1b, 1110020A21Rik, Rab18, Esco1, Cables1, Mir1901, ENSMUSG00000097440, Rmc1, Taf4b, Nol4, ENSMUSG00000114088, Rprd1a, Syt4, Srp19, Sil1, Gm50149, Spata24, Gm50318, Cxxc5, Nrg2, Tmco6, Ndufa2,
Ik, Pcdhb1, ENSMUSG00000089983, Gm41708, G630055G22Rik, Dtwd2, Gm16283, Marchf3, Slc12a2, Arsi, Mir145a, Napg, Gm50142, Gnal, Prelid3a, Tcf4, Mbd2, ENSMUSG00000088144, Pias2, Slc14a2, Setbp1, Slc66a2, Ndufv1, Cdk2ap2, Peli3,
ENSMUSG00000117710, Pacs1, Sf3b2, Gm50203, Gm52999, Kat5, Neat1, Syvn1, ENSMUSG00000094281, ENSMUSG00000052188, Esrra, Ppp1r14b, Gm24453, Gm24452, Gm23246, Gm22744, Gm22680, Polr2g, Gm50321, Fads3, Dagla, Syt7, Ddb1, Tkfc, Tmem132a,
Smc5, Apba1, Tjp2, Plpp6, Spata6l, Gm29946, Lipa, Kif20b, Marchf5, Cpeb3, Gm38345, Tctn3, Entpd1, Frat1, Crtac1, R3hcc1l, 1700039E22Rik, Neurl1a, Gm16299, Shoc2, Bbip1, Dclre1a, Nhlrc2, Ccdc186, Fhip2a,
B230217O12Rik, Eno4, Prdx3, Bend7, Gm13391, Gata3un, Gm13293, Ankrd16, Fbh1, Itga8, E030013I19Rik, Plxdc2, Commd3, Carlr, 4930426L09Rik, Pip4k2a, Abi1, Pmpca, Entr1, Surf6, Med22, Rpl7a, Surf4, Stkld1, F730016J06Rik,
Pierce1, Ralgds, Prrt1b, Nup188, Dolk, Sh3glb2, Dolpp1, 1700001O22Rik, Ncs1, Ass1, Lamc3, Slc25a25, Tor2a, ENSMUSG00000085463, Gm13446, 9030204H09Rik, Morn5, Ndufa8, Ptgs1, Or1j20, Rc3h2, Lhx2, Gm27197, Golga1, Arhgap15,
Qtman, Zeb2, ENSMUSG00000098367, ENSMUSG00000099117, Acvr2a, ENSMUSG00000082330, Pla2r1, Ifih1, ENSMUSG00000064263, Gm13708, Chn1, Prkra, ENSMUSG00000083691, Cerkl, Nckap1, Zdhhc5, Spi1, Nr1h3, Ckap5, Creb3l1, ENSMUSG00000087018, Phf21a, Mir7000, Mapk8ip1, Cry2,
Traf6, Gm13881, Bdnf, ENSMUSG00000096764, Pak6, Inafm2, Chp1, Exd1, Mga, Zfp106, Shf, Usp8, Mall, Tmem87b, Idh3b, Dnaaf9, Cenpb, Ap5s1, Gm36967, Snap25, Kif16b, Pcsk2, Pcsk2os1, Crnkl1, Snph,
Rspo4, Angpt4, Bcl2l1, E2f1, ENSMUSG00000109877, Trp53inp2, Ncoa6, Gss, ENSMUSG00000085010, Nfs1, Romo1, Myl9, Snhg17, Gm826, Gdap1l1, Ada, ENSMUSG00000083740, Snx21, Zfp334, Zmynd8, ENSMUSG00000092796, Gm11468, Cse1l, Gm11472, Ube2v1,
Tshz2, Zfp217, Mims2, Bmp7, Rab22a, Ppp4r1l-ps, Lsm14b, Adrm1, Cables2, Fndc11, Fabp5, Chmp4c, Ca2, Pde7a, Dnajc5b, Kcnmb3, Zfp639, Ttc14, Bltp1, Afg2a, Nudt6, Pcdh10, 2610316D01Rik, ENSMUSG00000103012, Gm38334,
Dclk1, Gm26850, Lekr1, Schip1, 6430573P05Rik, Gm37876, Insrr, Syt11, Mir92b, Atp8b2, Ltap1, Ubap2l, Lysmd1, Scnm1, Mindy1, Ca14, Anp32e, Otud7b, Polr3gl, Pias3, Gphr, Gja5, Bcl9, 4930406D18Rik, Ptgfrn,
Slc22a15, ENSMUSG00000089075, Ptpn22, Phtf1, Phtf1os, Mov10, Cttnbp2nl, Prok1, Kcnc4, Slc6a17, Gm12500, Gm12525, Plppr4, Gclm, Synpo2, Camk2d, Larp7, Zgrf1, Casp6, Rpl34, Gm42997, ENSMUSG00000104579, Lef1os1, Tet2, Gm42567,
Mir1895, ENSMUSG00000097911, Cisd2, Dapp1, Stpg2, Sh3glb1, Mcoln3, Ssx2ip, Spata1, Ttll7, Tmem67, Osgin2, Cpne3, Rmdn1, Faxc, Fbxl4, Manea, Ube2j1, 4933421O10Rik, Srsf12, Cnr1, ENSMUSG00000088338, Lingo2, Nfx1, Dctn3,
Spata31g1, Stoml2, Unc13b, Rnf38, Melk, Frmpd1, Tbc1d2, Gabbr2, Pgap4, Pole3, 4933430I17Rik, ENSMUSG00000086139, Aknaos, Megf9, Nfib, Sh3gl2, Jun, Cyp2j12, Cyp2j6, Usp1, Alg6, Sgip1, Slc35d1, Prkaa2, Scp2,
Elavl4, Agbl4, Mob3c, Ccdc17, C530005A16Rik, Prdx1, 1700012C08Rik, Slc6a9, St3gal3, Slc2a1, Tmem269, Nfyc, Pabpc4, Akirin1, Smim12, Gm12958, Rbbp4, Zbtb8os, Hcrtr1, ENSMUSG00000086548, Sdc3, Gm26716, Dnajc8, Kdf1, Cnksr1,
Maco1, Srsf10, Hmgcl, Zbtb40, Rap1gap, Sh2d5, Pla2g2e, Tmco4, Mir7020, Necap2, ENSMUSG00000048406, Plekhm2, ENSMUSG00000110067, Draxin, Fbxo6, Pgd, Lzic, Nmnat1, Pik3cd, Vamp3, Hes3, Rpl22, Smim1, Megf6, Plch2,
Tmem52, Gm16008, Plekhn1, Cfap69, Sri, Kmt2e, Asic3, Tmub1, ENSMUSG00000105858, Crygn, Gm43141, Tmem214, Krtcap3, Rbks, Babam2, Fam193a, Tnip2, Mrfap1, Crmp1, Nsg1, Slc2a9, Wdr1, ENSMUSG00000107193, Cpeb2, Fbxl5,
Gm43182, Mir6417, Sel1l3, Cckar, Rhoh, Limch1, ENSMUSG00000085363, Gm42732, Dcun1d4, Cep135, Spmap2l, ENSMUSG00000106783, Ppef2, Naaa, Stbd1, Hnrnpd, 5430416N02Rik, ENSMUSG00000098711, ENSMUSG00000098793, Gm42690, Wdfy3, ENSMUSG00000106492, Aff1, Nudt9, Mir5619,
Gm43545, Lrrc8b, Ephx4, Gm42902, Btbd8, Mtf2, Lrcol1, Ulk1, E130006D01Rik, Grk3, Mir7230, Acacb, Triap1, Gatc, Msi1, Gm43231, Pxn, Vsig10, ENSMUSG00000072688, Gm26411, Ccdc63, Kdm2b, Gm38102, Mlxip, Gm15747,
Rilpl1, Gm43034, Ubc, Gm10382, Ran, Mmp17, Zfp11, Rabgef1, Tmem248, Gm42989, Cldn3, Tmem120a, Agfg2, Mepce, Sun1, Amz1, ENSMUSG00000097559, Actb, Rbakdn, Zfp316, BC030343, Gm42501, Fam220a, Smim10l3, Tmem130,
Zkscan5, Gpr12, Flt3, Gm26597, Alox5ap, Hsph1, Ndufa5, Asb15, Gm14532, Exoc4, Stmp1, Ubn2, Tbxas1, Hipk2, Gm26008, Mkrn1, Gm10244, Dennd2a, Braf, Tmem178b, Trbv12-1, Epha1, Zfp398, Zfp775, ENSMUSG00000107943,
Pals2, ENSMUSG00000118645, Hoxa6, Wipf3, Scrn1, Mindy4, Avl9, Tigd2, Igkv4-77, ENSMUSG00000076547, ENSMUSG00000104679, ENSMUSG00000104551, Gm8862, Gcfc2, Mrpl19, Tlx2, 1700003E16Rik, Wdr54, Clec4f, Cd207, Egr4, Alms1, Add2, Rab7, ENSMUSG00000108010,
Gata2, Mgll, ENSMUSG00000097730, Cfap100, Gm45828, Prickle2, ENSMUSG00000045095, Rybp, Gm43912, Zfp422, Gm44154, Gm4651, ENSMUSG00000108096, Pex5, Gm23547, Gm45234, Mlf2, Mir3098, Scnn1a, ENSMUSG00000085813, Tead4, Crebl2, Hebp1, Gm34391, Plekha5,
Ldhb, ENSMUSG00000085414, Caprin2, Dennd5b, Tfpt, Prpf31, Brsk1, Zfp524, Fiz1, Gm44973, Zfp78, Zfp128, Inafm1, Ceacam15, Gm44566, Ccdc61, Nova2, Irf2bp1, Foxa3, Ppp1r13l, Ckm, Bcl3, ENSMUSG00000108360, Xrcc1, Arhgef1,
Mir7048, ENSMUSG00000108503, Egln2, Supt5, Capn12, Rasgrp4, Fam98c, ENSMUSG00000099098, Sipa1l3, Capns1, Clip3, Tyrobp, Lsr, Fam187b, Chst8, Rpl17-ps9, Tshz3, Zfp619, Siglecl2, Ctu1, ENSMUSG00000108783, 2410002F23Rik, Gm23991, ENSMUSG00000095472, ENSMUSG00000096296,
Syt3, Dkkl1, Kdelr1, Gm45311, E2f8, Slc17a6, Nipa2, ENSMUSG00000087178, Gm23042, Klhl25, Anpep, Ttll13, ENSMUSG00000109401, Zfand6, 2610206C17Rik, Folh1, Fam181b, ENSMUSG00000054061, Pak1, ENSMUSG00000108985, Gm18959, ENSMUSG00000110239, Inppl1, Lrrc51, Art1,
Art5, Olfm5, ENSMUSG00000073908, Smpd1, Rrp8, Ilk, Mrpl17, Ppfibp2, Tub, ENSMUSG00000109107, Wee1, Usp47, Gm45025, 1110004F10Rik, ENSMUSG00000087621, ENSMUSG00000108650, Gde1, Zkscan2, Gsg1l, Lat, Gm45141, Taok2, Cdipt, Cdiptos, Pagr1a,
Pagr1b, Itgam, Gm22809, ENSMUSG00000108596, ENSMUSG00000109225, Dhx32, Fank1, Ptpre, Zfp511, Tubgcp2, Or6f2, Gm5905, Mir210, Cend1, Mob2, Kcnq1, Gm44930, Snapc2, 3930402G23Rik, Col4a1, Col4a2, Naxd, Grtp1, ENSMUSG00000099338, Upf3a,
Tdrp, ENSMUSG00000084945, Gm37844, Mcph1, ENSMUSG00000110530, Atp7b, Alg11, Ckap2, Kat6a, Htra4, Plekha2, Hgsnat, Gm45692, 2310008N11Rik, Zfp703, Adgra2, Rnf122, Tnks, ENSMUSG00000054247, Cldn23, Mtmr7, Pcm1, Asah1, Sorbs2, Gm45479,
Ing2, ENSMUSG00000074357, Cdkn2aip, E030037K01Rik, Wdr17, Cbr4, Zfp868, Tmem59l, ENSMUSG00000110052, Gm45546, Mpv17l2, Mast3, Kcnn1, Rpl18a, Tmem38a, Smim7, Smad1, Noazfp, Samd1, Podnl1, Gm26887, Dand5, Syce2, ENSMUSG00000118643, Gpt2,
Cbln1, Gm2694, Gm6658, Gm36670, Nlrc5, Adgrg3, Cngb1, Mmp15, Got2, Gm45843, Tradd, Fbxl8, Gfod2, Nrn1l, Nfatc3, Pla2g15, Tmed6, Dhodh, Chst4, Il34, ENSMUSG00000085068, St3gal2, Glg1, Fa2h, Znrf1,
Cfdp1, Tmem170, Nudt7, Hsd17b2, Rps13-ps4, Cotl1, 6430548M08Rik, Cox4i1, Emc8, Gm27021, ENSMUSG00000097783, Zcchc14, Jph3, Cyba, Ankrd11, 2810013P06Rik, Drc4, Ccsap, Egln1, Gm26397, Tomm20, Itgb1, Kbtbd3, Aasdhppt, Tmem123,
Gm47035, Maml2, 1810064F22Rik, Anln, Bmper, Dpy19l1, Glb1l2, Prdm10, 4930517E14Rik, Or10d5, Arhgef12, Usp2, Slc37a4, Gm47231, Gm48314, Rdx, Skic8, Ube2q2, Fbxo22, Scamp2, Ulk3, Clk3, Loxl1, Parp6, I730028E13Rik,
Pias1, Aagab, Iqch, Pif1, Csnk1g1, Trip4, Ice2, ENSMUSG00000086399, Lipc, ENSMUSG00000097211, Gm27255, ENSMUSG00000084426, Gnb5, Leo1, Gm34829, Sh3bgrl2, Ibtk, ENSMUSG00000103715, Snap91, Cyb5r4, Snx14, Plscr1, Gm16262, Lrrc78, Gm25607,
Clstn2, Gm37962, Ppp2r3a, Rab6b, Aste1, Nek11, Col6a5, Wdr82, Acy1, Parp3, Dcaf1, Gm17040, Gnat1, Sema3f, Mst1r, Inka1, Apeh, Rhoa, Tcta, Arih2, Ip6k2, Plxnb1, Camp, Pth1r, Mlh1,
Epm2aip1, Tgfbr2, Scn5a, ENSMUSG00000111498, 5830454E08Rik, Gm47069, Gm34425, Gm47136, Gata1, Bcor, Rbm10, Uba1, Stag2, Gm37564, Zfp280c, Rab39b, Tab3, Magee1, Pgk1, Tmem164, Rgs20, Mybl1, ENSMUSG00000088916, Cops5, A830018L16Rik,
Slco5a1, Gm38380, Eloc, D030040B21Rik, Mcm3, Efhc1, ENSMUSG00000102766, Gm37906, Dst, Plekhb2, Uggt1, Sema4c, ENSMUSG00000087589, Gm33533, Unc50, Coa5, Aff3, Chst10, Il1r2, ENSMUSG00000101395, Lrtm3, Ercc5, Gm31812, Rps27a-ps1, Gm29670,
Gm37863, Mob4, Aox2, Ndufb3, Hycc2, ENSMUSG00000099490, Als2, Gm973, Bmpr2, Creb1, Pikfyve, Xrcc5, Slc11a1, Ttll4, Wnt10a, Gm28294, Asic4, Pax3, Cul3, Nyap2, Irs1, Sp100, Gm17017, Cab39, Psmd1,
B3gnt7, Gm28626, Ptma, Gm37152, Chrnd, Efhd1os, Cops8, Gm36970, Gm28199, Ube2f, Ilkap, Hdac4, Gpc1, Fam174a, Slco4c1, Gm19029, Rnf152, Gm17634, ENSMUSG00000089206, Mir3473f, Ralb, Gm27184, Tmem185b, ENSMUSG00000101224, Dbi,
3110009E18Rik, Ccdc93, Ddx18, Actr3, Mcm6, Yod1, Gm28857, Fcmr, ENSMUSG00000089256, Slc41a1, Lemd1, Blacat1, Nuak2, Pik3c2b, Sox13, Snrpe, Zbed6, Zc3h11a, Ppfia4, Cyb5r1, Adipor1, Klhl12, Gm37935, Syt2, Lgr6,
Shisa4, Ipo9, Zfp281, Platr23, Gm17781, Nek7, Zbtb41, Uchl5, Ro60, Gm29170, Lamc1, Gm29529, Rnasel, C230024C17Rik, Mr1, BC034090, Xpr1, Qsox1, Abl2, Brinp2, Gm37362, Gm37638, Fmo2, Scyl3, Slc19a2,
Dcaf6, Mpc2, Gm26665, ENSMUSG00000103400, Fam78b, Gm16701, Mgst3, Uhmk1, 4930500M09Rik, Pcp4l1, Tomm40l, Tstd1, Slamf6, Gm37065, Pigm, Slamf9, ENSMUSG00000104351, Cfap45, Cox20, ENSMUSG00000086350, Gm37768, H3f3a, H3f3aos, Gm18036, Nvl,
Cnih4, C130074G19Rik, Tatdn3, Nsl1, Atf3, Pacc1, Slc30a1, Rd3, ENSMUSG00000094131, Gm15867, Syt14, G0s2, Cr2, Ulbp1, Nup43, Gm44555, Hivep2, Adgrg6, ENSMUSG00000111888, Abracl, Ccdc28a, ENSMUSG00000096977, Map7, Ahi1, Gm26528,
Gm48159, Gm47929, ENSMUSG00000111358, Rev3l, Traf3ip2os1, Rpf2, Fig4, Ak9, Cep57l1, Nr2e1, Ostm1, ENSMUSG00000111293, Atg5, Gm47389, Prep, Sim1, Gopc, Gm47580, Duxf3, Duxf4, Micu1, Anapc16, Ascc1, Slc29a3, Unc5b,
Lrrc20, D830039M14Rik, Sar1a, ENSMUSG00000112581, Aifm2, Gm18636, Fam13c, 1700113B09Rik, C730027H18Rik, Ube2d1, Ggt1, Susd2, Mmp11, Chchd10, Mir6409, Dip2a, Mcm3ap, Ybey, Col18a1, Pofut2, Gm10941, Adarb1, Sumo3, Gm49325, Gm18119,
Krtap12-22, Krtap12-1, Krtap10-10, Trpm2, Aire, Icosl, Pdxk, Or1i2, Or7a41, C2cd4c, Cimap1d, Cdc34, Bsg, Gm25794, Arid3a, ENSMUSG00000095615, Cnn2, Mir6911, Adat3, Scamp4, Pias4, Apba3, Tektip1, Gm16104, Ncln,
Gna11, ENSMUSG00000112110, Hcfc2, Gm47561, 1700028I16Rik, Nuak1, Gm47962, Ascl4, Gm15990, Arl1, Gm4925, Ikbip, Apaf1, 4930534H03Rik, Gm48657, Cep83, Cep83os, Cradd, Mir3058, Gm48507, Kitl, Zdhhc17, Rab21, ENSMUSG00000112301, Gm31593,
Slc35e3, Lemd3, ENSMUSG00000111926, Gm35696, Gm50454, Rxylt1, Avpr1a, Mon2, Usp15, ENSMUSG00000099088, Gm4129, Gm30539, Tsfm, Cdk4, Pip4k2c, Dctn2, Ptges3, Atp5f1b, ENSMUSG00000111947, Smarcc2, Myl6, Dnajc14, Tmem198b, Mtfp1, Sec14l2,
Osm, Cabp7, Nf2, Ap1b1, Xbp1, Myo1g, Gm12017, Gm12026, ENSMUSG00000085035, Rab1a, Xpo1, Rel, ENSMUSG00000085167, Bcl11a, 4933427E13Rik, Prorsd1, ENSMUSG00000085165, Gm8098, Cimip6, ENSMUSG00000085772, Lcp2, Spdl1, Mat2b, Ccng1, ENSMUSG00000085533,
Sox30, ENSMUSG00000085853, Med7, Ifi47, ENSMUSG00000082116, Or2t26, Zfp62, Scgb3a1, Cnot6, Zfp354b, Msantd5, Platr20, Ube2b, Gm12204, Ppp2ca, ENSMUSG00000093006, Aff4, Rad50, Gm17334, Slc22a5, Slc22a4, Lyrm7, Anxa6, Sparc, Sh3bp5l,
Zfp672, Or2w3, Gm12258, Rnf187, Iba57, Snap47, Jmjd4, Or2b11, Flcn, ENSMUSG00000087249, ENSMUSG00000085551, 4930412M03Rik, Tom1l2, Drc3, Alkbh5, Top3a, Smcr8, Map2k3, Map2k3os, Aldh3a2, Sack1g, Ulk2, Ncor1, Zfp286, Tvp23b,
Pmp22, 9630013K17Rik, Tmem220, Myh13, Gm12305, Ntn1, Myh10, Vamp2, Per1, Fxr2, Mpdu1, Mir1934, Eif4a1, Tmem256, Gps2, Slc16a13, Alox12, Psmb6, Gm12316, Slc25a11, Rnf167, Camta2, Scimp, Rabep1, Spns2,
Ube2g1, P2rx1, Hic1, Rilp, Pitpna, ENSMUSG00000085088, ENSMUSG00000088913, Myo18a, Pipox, Phf12, Fam222b, Unc119, Vtn, Sarm1, Ksr1, ENSMUSG00000084969, Adap2os, 5730455P16Rik, Mmp28, E230016K23Rik, Wfdc21, Lhx1, Dhrs11, 4930502E09Rik, Appbp2,
Appbp2os, Tubd1, Rps6kb1, Vmp1, Ptrh2, Gdpd1, Or4d2, ENSMUSG00000081304, Elobl, Coil, 2210409E12Rik, Dgkeos, Cox11, Stxbp4, Nme2, B230206L02Rik, Ankrd40, Epn3, Xylt2, Gm11542, Sgca, Ppp1r9b, Fam117a, Gm11521, Spop,
Gm9796, B4galnt2, Nfe2l1, Kpnb1, Arhgap23, ENSMUSG00000085586, ENSMUSG00000093004, Plxdc1, Cdk12, Thra, ENSMUSG00000077285, Igfbp4, Smarce1, Krt14, Krt16, Ghdc, Cntnap1, Ramp2, Vps25, Gm11618, Meox1, Rundc3a, Grn, Adam11, Mir6931,
Plcd3, Acbd4, Hexim2, Lrrc37, Kansl1, Cdc27, Gm11639, Taco1, ENSMUSG00000085255, Map3k3, Gh, Ern1, Abca6, ENSMUSG00000087259, Sdk2, Gga3, Mrps7, Mif4gd, Caskin2, Trim47, Mrpl38, Cdk3, ENSMUSG00000064588, Snhg16, Snord1c,
Mxra7, ENSMUSG00000098792, Mfsd11, Srsf2, Gm11724, Timp2, Rbfox3, Rptor, Tepsin, Ndufaf8, Notum, Kif3c, Asxl2, 1110002L01Rik, Dnmt3aos, Gm48001, Ubxn2a, Ldah, ENSMUSG00000112694, Gm48076, Sdc1, ENSMUSG00000096940, Gm47391, Laptm4a, Gm48607
